# p1 top200 marker genes, dataset: 5py8m

Organism: Homo sapiens
Source: Enrichr library Enrichr Users Contributed Lists 2020
Set type: gene lists contributed by users
Resource: https://maayanlab.cloud/Enrichr

Genes (10):
ADIPOQ, DLK1, EBF2, FABP4, PDGFRA, PDGFRB, PPARG, PPARGC1A, PRDM16, WT1
